Organism: Homo sapiens
Source: Human Phenotype Ontology gene annotations

Genes with this phenotype in their diseases (1):
- WNT7A (Wnt family member 7A): phocomelia, Schinzel type (OMIM:276820, 4/5)

Phenotype: Anteriorly displaced genitalia
Identifier: HP:0003252
Parent terms: is a Abnormal reproductive system morphology
